Organism: Mus musculus
Source: Enrichr library MGI Mammalian Phenotype Level 4 2024
Set type: genes associated with a phenotype
Resource: http://www.informatics.jax.org/

Genes (17):
Anp32b, App, Braf, Crim1, Cyp51, Egfr, Fcer1g, Foxe3, INS, Klf3, Klkb1, Nog, Nubp2, Rtel1, Sox18, Tbx6, Zic2

Gene list: Hematoma MP:0008817
